Organism: Homo sapiens
Source: KEA3, NetworKIN library
Content: substrates predicted by NetworKIN

Predicted substrates (466):
PDE7B CREBBP TP53 CNN2 RIN2 DGKI PRKG2 DNM1 CDC42EP4 ITGB3 IL9R IMPA1 CHUK PLD1 DNAJC5 CDH5 FGD1 ZYX FLT1 PAK5 MYOD1 BCR PPP1R9B BCKDHB PTH1R
PDE9A RARA NUCLEOLIN ERC1 PPARA ROCK2 MSN PER1 EIF6 SOCS6 EGFR PRKCI KSR1 ITSN1 MAP2K2 SSH1 DES AHR YWHAZ ATM BASP1 PSMC4 EPHB1 IBTK ACTA1
ARHGEF7 SYN1 MMP2 DMD SSX2IP RPS20 STAR MAP3K7 BDKRB2 PDE3B KIT MAP2K1 CASP9 PRKD1 PIK3CB AFF1 CRKL PRKCZ NTSR1 TNNI3 PLXNA2 TRAF2 MYLK SPRY2 ROCK1
CYLD PDK1 PRKAR2A PLCB2 CDC42EP1 NCAM1 TJP3 PDLIM5 TRPC3 CNN1 ARHGEF18 PI4K2B PTDSS1 RPS6KB1 CLDN1 VDAC1 PIK3C2A VCAN CERT1 PDE4A STAT6 MAP3K1 P2RY2 NPHS1 SIRT1
TAB2 NUMB GSK3A VAV2 MAP3K8 HADHB SH2D1A LAT2 DAPP1 RIPK2 NFKBIA LIMK1 CASP3 AR CD247 KRT8 BCL2L1 LTB4R HOXC10 RHOD SFN SYK PAG1 ACTG1 PDE8A
RHOQ ITGB7 PSMB6 FOXO1 PIK3C3 STK39 HSPA8 TSC2 CYTH1 PTPN1 YWHAB CTNND1 JUNB DGKG KRT5 CASP6 PHIP PLA2G4A CDC6 HSP90AA1 SP1 LCK PLEK ZAP70 NFKB2
SLC9A3 YWHAH ERBB2 PDGFRB RHPN2 MARCKSL1 SRC KIDINS220 NCOR2 IRF3 HSP90AB1 IRS1 SLC26A3 PIK3CD FLNA RPL13A CD5 POLDIP3 MPZL1 PEBP1 PRKCD KTN1 RASGRP3 BTK EPHA3
PDE3A PTPN12 TJP1 TUBB4A POLR2A HTR2A IKBKG IRAK1 RBBP8 FPR2 CTTN AGTR1 PDGFRA CDH1 MATR3 MBTPS1 PLXNB1 MYH2 PRKCH ARHGAP5 ADCY9 IGF1R NGEF YBX3 ARHGDIA
POLR3B JAK1 TLR4 PTEN KCNJ1 CLIP1 RELA KNG1 DGKD TGFB1I1 CD40 PDZK1 MYC PIP4K2C CLDN8 WEE1 S1PR1 PXN RB1 PDE4C PAK4 MAPK8IP3 HDAC4 GRK2 EP300
VTN PKD1 TNS1 RASGRP1 RAF1 PRKCE ECT2 GRM5 SPN RACGAP1 BCL2 ARHGEF12 EWSR1 PTGS2 RPS13 NOS3 RALA OSBP MTOR EPHA2 CFLAR DOCK1 ITPKA BRAF PLXNA4
MME NR5A1 RPS9 CD44 ELMO1 LYN STX1A IQGAP1 CD4 TJP2 ADCY1 RALBP1 BAD HMOX1 MAP3K4 TAB1 GRIN2A KIRREL1 INSR BAIAP2 SQSTM1 NFKBIE CYP3A5 PKN2 DNM2
GNA12 CARD11 NF2 ARAF TSC1 IL2RG ABL2 ECE2 AC012652.1 CTNNB1 TYK2 GAB2 GRB10 PPP3CA PDE4D PDE11A NEXN PAK6 PPP1R14A CSK EGR1 TG KRT18 IL2RA UBTF
NEDD9 PTPN3 ESR1 SH3BP5 CSNK1D JUN BLNK PSMC2 PTHLH BCL10 FARP2 CTNNA1 UCP1 FOXO3 PITPNA IQGAP2 LARP4B TRPV1 ITGB2 CLDN7 DSP SOS1 CD3G APP INCENP
CASP8 CCKBR EDNRA HDAC1 TCAP PLCD3 PER2 CFTR PIP4K2A CDCP1 PRKAA2 BCL2L11 CHAT PLD2 EZR PLCB1 RIPK1 PARD3 TANK PIP4K2B MAP3K11 CLDN4 PDE4B RAP1A HABP4
NME1 MAPK14 PAK2 F2R LPAR1 CASR TRHR RPTOR PIP5K1B MAPK8 TERF2IP PTPRM ITPR3 MYO18A GPRC6A PANK2 ABLIM1 IL1A TIMELESS SLC25A4 TICAM2 VIM SLC12A2 STAM2 PRLR
IRS2 SDC2 CCND1 NHERF1 MARCKS KHDRBS1 MAPK7 TLR5 NRIP1 NCOA3 ARHGEF6 PRKCG YES1 FYN BCAR3 GRIN2B KRT1 AKT1 PRKCA MYH9 NFATC2 GRM7 RRAS2 PLXNA3 ADRB2
BUB1 PDPK1 MAP1B IKBKB ADRA1B NKX2-1 FOS PRKCQ CDK2 PDE8B ACTB GJA1 SLC9A1 GNAZ MPL RPS6KB2 UBASH3B ARHGAP6 MAPK3 CDC7 PSMA3 CDC25A CCKAR KALRN ALK
GNAQ TPM1 CAMK4 ADCY6 GNAI2 PRKAR2B TGFBR1 ITGA4 F11 VCL MAPK8IP1 BID F11R RHOA CREB1 CDC37 PLCB3 EDAR JUP CAV1 GNA15 MYOG AKAP12 OPRD1 PIK3CG
APLP2 PTK2B PRPH MAPK1 CYP3A4 SH3RF3 TNFAIP3 ADCY2 PIN1 TFRC CGN RAD51 EPHA4 OCLN ANXA1 ATF1

Kinase: PKCepsilon (protein kinase C epsilon)
